ESR2 (Homo sapiens): relations recorded in curated interaction databases (part 3 of 3)

ESR2 interacts with RANBP2 (BioGRID) [PMID 29509190]; RANGAP1 (BioGRID) [PMID 29509190]; RAP1A (BioGRID) [PMID 29509190]; RAP1B (BioGRID) [PMID 29509190]; RAP2B (BioGRID) [PMID 29509190]; RAP2C (BioGRID) [PMID 29509190]; RARA (BioGRID) [PMID 21951318]; RARB (IntAct) [PMID 25604459]; RARS1 (BioGRID) [PMID 29509190]; RAVER1 (BioGRID) [PMID 29509190]; RB1 (BioGRID) [PMID 29509190]; RBBP6 (BioGRID) [PMID 29509190]; RBBP7 (BioGRID) [PMID 29509190]; RBFOX1 (BioGRID) [PMID 29509190]; RBFOX2 (IntAct/BioGRID/HPRD) [PMID 11875103]; RBM10 (IntAct) [PMID 21182203]; RBM12B (BioGRID) [PMID 29509190]; RBM14 (IntAct) [PMID 21182203]; RBM15B (BioGRID) [PMID 29509190]; RBM17 (BioGRID) [PMID 29509190]; RBM19 (BioGRID) [PMID 29509190]; RBM22 (BioGRID) [PMID 29509190]; RBM23 (BioGRID) [PMID 29509190]; RBM25 (IntAct/BioGRID) [PMID 21182203, 29509190]; RBM26 (BioGRID) [PMID 29509190].
ESR2 interacts with RBM28 (IntAct) [PMID 21182203]; RBM34 (BioGRID) [PMID 29509190]; RBM38 (BioGRID) [PMID 29509190]; RBM39 (BioGRID/HPRD) [PMID 11704680]; RBM42 (BioGRID) [PMID 29509190]; RBM43 (IntAct) [PMID 21182203]; RBM45 (BioGRID) [PMID 29509190]; RBM47 (IntAct) [PMID 21182203]; RBM4B (BioGRID) [PMID 29509190]; RBM5 (BioGRID) [PMID 29509190]; RBM6 (BioGRID) [PMID 29509190]; RBM7 (BioGRID) [PMID 29509190]; RBM8A (BioGRID) [PMID 29509190]; RBMS1 (BioGRID) [PMID 29509190]; RBMX (IntAct) [PMID 25604459]; RBMX2 (BioGRID) [PMID 29509190]; RBMXL1 (BioGRID) [PMID 29509190]; RBMXL2 (IntAct) [PMID 21182203]; RBPJ (BioGRID) [PMID 29509190]; RBPMS (BioGRID) [PMID 29509190]; RCC1 (BioGRID) [PMID 29509190]; RCC2 (BioGRID) [PMID 29509190]; RCE1 (BioGRID) [PMID 29509190]; RCL1 (BioGRID) [PMID 29509190]; RCN2 (BioGRID) [PMID 29509190].
ESR2 interacts with RCOR1 (BioGRID) [PMID 29509190]; RDH13 (BioGRID) [PMID 29509190]; RDX (BioGRID) [PMID 29509190]; RECQL5 (BioGRID) [PMID 29509190]; REEP3 (BioGRID) [PMID 29509190]; RER1 (BioGRID) [PMID 29509190]; RET (BioGRID) [PMID 29509190]; REV1 (BioGRID) [PMID 29509190]; REXO4 (BioGRID/HPRD) [PMID 10908561, 29509190]; RFC1 (IntAct) [PMID 21182203]; RFC2 (IntAct/BioGRID) [PMID 21182203, 29509190]; RFC3 (BioGRID) [PMID 29509190]; RFC4 (IntAct/BioGRID) [PMID 21182203, 29509190]; RFC5 (BioGRID) [PMID 29509190]; RFTN1 (BioGRID) [PMID 29509190]; RFX1 (BioGRID) [PMID 29509190]; RFX6 (IntAct/BioGRID) [PMID 24722188]; RGS19 (BioGRID) [PMID 29509190]; RHBDF1 (BioGRID) [PMID 29509190]; RHOB (BioGRID) [PMID 29509190]; RHOC (BioGRID) [PMID 29509190]; RHOD (BioGRID) [PMID 29509190]; RHOF (BioGRID) [PMID 29509190]; RICTOR (BioGRID) [PMID 29509190]; RIMS2 (IntAct) [PMID 21182203].
ESR2 interacts with RIN2 (BioGRID) [PMID 29509190]; RIOX1 (BioGRID) [PMID 29509190]; RMDN3 (IntAct/BioGRID) [PMID 21182203, 29509190]; RMND1 (BioGRID) [PMID 29509190]; RNF169 (BioGRID) [PMID 29509190]; RNF213 (BioGRID) [PMID 29509190]; RNF214 (BioGRID) [PMID 29509190]; RNFT2 (IntAct) [PMID 25604459]; RNGTT (BioGRID) [PMID 29509190]; RNH1 (BioGRID) [PMID 29509190]; RNPC3 (BioGRID) [PMID 29509190]; RNPS1 (BioGRID) [PMID 29509190]; RPA1 (BioGRID) [PMID 29509190]; RPF1 (BioGRID) [PMID 29509190]; RPF2 (IntAct/BioGRID) [PMID 21182203, 29509190]; RPL10 (BioGRID) [PMID 29509190]; RPL10A (IntAct) [PMID 21182203]; RPL12 (IntAct) [PMID 25604459]; RPL13AP3 (IntAct) [PMID 21182203]; RPL14 (IntAct) [PMID 25604459]; RPL17 (IntAct) [PMID 21182203]; RPL18A (IntAct) [PMID 21182203]; RPL23 (IntAct/BioGRID) [PMID 21182203, 21951318]; RPL23A (IntAct) [PMID 21182203]; RPL26L1 (BioGRID) [PMID 29509190].
ESR2 interacts with RPL29 (IntAct) [PMID 21182203]; RPL32 (IntAct) [PMID 21182203]; RPL35 (BioGRID) [PMID 29509190]; RPL36 (IntAct/BioGRID) [PMID 21182203, 29509190]; RPL36AL (IntAct/BioGRID) [PMID 21182203, 29509190]; RPL38 (BioGRID) [PMID 29509190]; RPL39 (BioGRID) [PMID 29509190]; RPL3L (IntAct) [PMID 21182203]; RPL4 (IntAct) [PMID 25604459]; RPL7 (IntAct) [PMID 21182203]; RPL7A (IntAct) [PMID 21182203]; RPL7L1 (BioGRID) [PMID 29509190]; RPL8 (IntAct/BioGRID) [PMID 21951318]; RPLP0 (IntAct/BioGRID) [PMID 21182203]; RPLP0P6 (IntAct) [PMID 25604459]; RPLP1 (BioGRID) [PMID 29509190]; RPLP2 (BioGRID) [PMID 29509190]; RPN2 (BioGRID) [PMID 29509190]; RPP14 (BioGRID) [PMID 29509190]; RPP25L (BioGRID) [PMID 29509190]; RPP30 (BioGRID) [PMID 29509190]; RPP38 (BioGRID) [PMID 29509190]; RPP40 (BioGRID) [PMID 29509190]; RPRD1B (BioGRID) [PMID 29509190]; RPS11 (IntAct/BioGRID) [PMID 21182203].
ESR2 interacts with RPS12 (IntAct/BioGRID) [PMID 25604459, 29509190]; RPS13 (IntAct) [PMID 21182203]; RPS15 (BioGRID) [PMID 29509190]; RPS16 (IntAct) [PMID 21182203]; RPS17 (IntAct) [PMID 21182203]; RPS18 (IntAct/BioGRID) [PMID 21182203, 25604459]; RPS20 (BioGRID) [PMID 29509190]; RPS21 (BioGRID) [PMID 29509190]; RPS23 (IntAct/BioGRID) [PMID 21951318]; RPS24 (IntAct) [PMID 21182203]; RPS25 (IntAct) [PMID 21182203]; RPS26 (IntAct) [PMID 21182203, 25604459]; RPS26P11 (IntAct) [PMID 25604459]; RPS27A (IntAct) [PMID 21182203]; RPS27L (IntAct/BioGRID) [PMID 21182203, 29509190]; RPS28 (BioGRID) [PMID 29509190]; RPS29 (BioGRID) [PMID 29509190]; RPS3 (IntAct/BioGRID) [PMID 21182203, 21951318]; RPS4X (IntAct/BioGRID) [PMID 21182203, 25604459]; RPS4Y1 (BioGRID) [PMID 29509190]; RPS6 (IntAct) [PMID 21182203]; RPS6KA4 (BioGRID) [PMID 29509190]; RPS6KB1 (BioGRID) [PMID 29509190]; RPS6KB2 (BioGRID) [PMID 29509190]; RPS7 (IntAct) [PMID 21182203].
ESR2 interacts with RPS9 (IntAct) [PMID 21182203]; RPSA (BioGRID) [PMID 29509190]; RRAS2 (BioGRID) [PMID 29509190]; RRBP1 (IntAct) [PMID 21182203]; RRP1 (IntAct/BioGRID) [PMID 21182203, 29509190]; RRP12 (IntAct) [PMID 21182203]; RRP15 (BioGRID) [PMID 29509190]; RRP1B (IntAct/BioGRID) [PMID 21182203, 29509190]; RRP7A (BioGRID) [PMID 29509190]; RRP8 (BioGRID) [PMID 29509190]; RRS1 (BioGRID) [PMID 29509190]; RSBN1L (BioGRID) [PMID 29509190]; RSL24D1 (BioGRID) [PMID 29509190]; RSRC2 (BioGRID) [PMID 29509190]; RTCB (IntAct) [PMID 21182203]; RTF2 (BioGRID) [PMID 29509190]; RTKN (BioGRID) [PMID 29509190]; RTN4 (BioGRID) [PMID 29509190]; RTRAF (BioGRID) [PMID 29509190]; RUFY1 (BioGRID) [PMID 29509190]; RUNDC1 (BioGRID) [PMID 29509190]; RUVBL2 (IntAct) [PMID 25604459]; RYBP (BioGRID) [PMID 29509190]; RYR1 (BioGRID) [PMID 29509190]; S100A11 (BioGRID) [PMID 29509190].
ESR2 interacts with S100A14 (BioGRID) [PMID 29509190]; S100A16 (BioGRID) [PMID 29509190]; S100P (BioGRID) [PMID 29509190]; SAFB (BioGRID) [PMID 29509190]; SAFB2 (BioGRID) [PMID 29509190]; SAMD1 (BioGRID) [PMID 29509190]; SAMD4B (BioGRID) [PMID 29509190]; SAMM50 (BioGRID) [PMID 29509190]; SAP130 (BioGRID) [PMID 29509190]; SAP18 (BioGRID) [PMID 29509190]; SAP30BP (BioGRID) [PMID 29509190]; SAP30L (BioGRID) [PMID 29509190]; SART3 (IntAct/BioGRID) [PMID 25604459, 29509190]; SBF1 (BioGRID) [PMID 29509190]; SBNO1 (BioGRID) [PMID 29509190]; SCAF1 (BioGRID) [PMID 29509190]; SCAF11 (BioGRID) [PMID 29509190]; SCAF4 (BioGRID) [PMID 29509190]; SCCPDH (BioGRID) [PMID 29509190]; SCD (BioGRID) [PMID 29509190]; SCFD1 (BioGRID) [PMID 29509190]; SCIN (BioGRID) [PMID 29509190]; SCN1A (IntAct) [PMID 21182203]; SCO2 (BioGRID) [PMID 29509190]; SCRIB (IntAct) [PMID 25604459].
ESR2 interacts with SCYL1 (BioGRID) [PMID 29509190]; SCYL2 (BioGRID) [PMID 29509190]; SCYL3 (BioGRID) [PMID 29509190]; SDAD1 (BioGRID) [PMID 29509190]; SDC1 (BioGRID) [PMID 29509190]; SDF2 (BioGRID) [PMID 29509190]; SDF2L1 (BioGRID) [PMID 29509190]; SDF4 (BioGRID) [PMID 29509190]; SDHA (BioGRID) [PMID 29509190]; SEC11A (BioGRID) [PMID 29509190]; SEC13 (IntAct/BioGRID) [PMID 25604459, 29509190]; SEC16A (IntAct) [PMID 25604459]; SEC22B (IntAct/BioGRID) [PMID 25604459, 29509190]; SEC23B (BioGRID) [PMID 29509190]; SEC23IP (BioGRID) [PMID 29509190]; SEC24B (BioGRID) [PMID 29509190]; SEC24C (BioGRID) [PMID 29509190]; SEC31A (BioGRID) [PMID 29509190]; SEC61B (BioGRID) [PMID 29509190]; SEC61G (BioGRID) [PMID 29509190]; SEC62 (BioGRID) [PMID 29509190]; SEC63 (BioGRID) [PMID 29509190]; SEL1L (BioGRID) [PMID 29509190]; SELENBP1 (BioGRID) [PMID 29509190]; SEMA3C (BioGRID) [PMID 29509190].
ESR2 interacts with SEMA4C (BioGRID) [PMID 29509190]; SEMG1 (BioGRID) [PMID 29509190]; SEMG2 (IntAct) [PMID 21182203]; SENP3 (IntAct/BioGRID) [PMID 21182203, 29509190]; SEPTIN11 (BioGRID) [PMID 29509190]; SEPTIN2 (BioGRID) [PMID 29509190]; SEPTIN7 (BioGRID) [PMID 29509190]; SEPTIN9 (BioGRID) [PMID 29509190]; SERBP1 (IntAct/BioGRID) [PMID 21182203, 29509190]; SERPINA1 (BioGRID) [PMID 29509190]; SERPINB3 (BioGRID) [PMID 29509190]; SERPINB4 (BioGRID) [PMID 29509190]; SERPINH1 (BioGRID) [PMID 11500849]; SETD1A (BioGRID) [PMID 29509190]; SETD2 (BioGRID) [PMID 29509190]; SETX (BioGRID) [PMID 29509190]; SF3A1 (IntAct/BioGRID) [PMID 21182203, 29509190]; SF3A2 (BioGRID) [PMID 29509190]; SF3A3 (BioGRID) [PMID 29509190]; SF3B3 (IntAct) [PMID 21182203, 25604459]; SF3B4 (BioGRID) [PMID 29509190]; SF3B6 (BioGRID) [PMID 29509190]; SFN (BioGRID) [PMID 29509190]; SFSWAP (BioGRID) [PMID 29509190]; SFXN1 (BioGRID) [PMID 29509190].
ESR2 interacts with SFXN3 (BioGRID) [PMID 29509190]; SGF29 (BioGRID) [PMID 29509190]; SGPL1 (BioGRID) [PMID 29509190]; SH3BGRL2 (BioGRID) [PMID 29509190]; SH3BGRL3 (BioGRID) [PMID 29509190]; SH3BP4 (BioGRID) [PMID 29509190]; SHANK2 (BioGRID) [PMID 29509190]; SHFL (BioGRID) [PMID 29509190]; SHKBP1 (BioGRID) [PMID 29509190]; SHOC2 (BioGRID) [PMID 29509190]; SHROOM2 (BioGRID) [PMID 29509190]; SHROOM3 (IntAct/BioGRID) [PMID 21182203, 29509190]; SIN3A (IntAct/BioGRID) [PMID 21182203, 29509190]; SIN3B (BioGRID) [PMID 29509190]; SIPA1L1 (BioGRID) [PMID 29509190]; SIPA1L2 (IntAct/BioGRID) [PMID 21182203, 29509190]; SIPA1L3 (BioGRID) [PMID 29509190]; SIRT3 (BioGRID) [PMID 29509190]; SIRT7 (BioGRID) [PMID 29509190]; SIX4 (BioGRID) [PMID 29509190]; SKA3 (BioGRID) [PMID 29509190]; SKIC2 (BioGRID) [PMID 29509190]; SKIC3 (BioGRID) [PMID 29509190]; SKIC8 (BioGRID) [PMID 29509190]; SLC12A2 (BioGRID) [PMID 29509190].
ESR2 interacts with SLC1A5 (BioGRID) [PMID 29509190]; SLC25A1 (BioGRID) [PMID 29509190]; SLC25A10 (BioGRID) [PMID 29509190]; SLC25A11 (BioGRID) [PMID 29509190]; SLC25A12 (BioGRID) [PMID 29509190]; SLC25A13 (BioGRID) [PMID 29509190]; SLC25A22 (BioGRID) [PMID 29509190]; SLC25A24 (BioGRID) [PMID 29509190]; SLC25A3 (BioGRID) [PMID 29509190]; SLC25A35 (BioGRID) [PMID 29509190]; SLC25A40 (BioGRID) [PMID 29509190]; SLC25A5 (IntAct) [PMID 25604459]; SLC25A52 (BioGRID) [PMID 29509190]; SLC27A3 (BioGRID) [PMID 29509190]; SLC27A4 (BioGRID) [PMID 29509190]; SLC2A1 (BioGRID) [PMID 29509190]; SLC2A10 (BioGRID) [PMID 29509190]; SLC30A5 (BioGRID) [PMID 29509190]; SLC30A6 (BioGRID) [PMID 29509190]; SLC30A7 (BioGRID) [PMID 29509190]; SLC35D1 (BioGRID) [PMID 29509190]; SLC39A7 (BioGRID) [PMID 29509190]; SLC4A1AP (BioGRID) [PMID 29509190]; SLC5A6 (BioGRID) [PMID 29509190]; SLC66A3 (BioGRID) [PMID 29509190].
ESR2 interacts with SLC7A5 (BioGRID) [PMID 29509190]; SLC7A6 (IntAct) [PMID 21182203]; SLFN11 (BioGRID) [PMID 29509190]; SLIRP (BioGRID) [PMID 29509190]; SLPI (BioGRID) [PMID 29509190]; SLTM (BioGRID) [PMID 29509190]; SLU7 (BioGRID) [PMID 29509190]; SLX4 (BioGRID) [PMID 29509190]; SLX4IP (BioGRID) [PMID 29509190]; SMAD2 (HPRD) [PMID 11555647]; SMAD3 (HPRD) [PMID 11555647]; SMAD4 (HPRD) [PMID 11555647]; SMARCA2 (BioGRID) [PMID 29509190]; SMARCA4 (BioGRID) [PMID 29509190]; SMARCA5 (IntAct/BioGRID) [PMID 21182203, 29509190]; SMARCAD1 (IntAct) [PMID 25604459]; SMARCB1 (BioGRID) [PMID 29509190]; SMARCC2 (IntAct) [PMID 21182203]; SMARCD1 (BioGRID) [PMID 29509190]; SMARCD2 (BioGRID) [PMID 29509190]; SMARCE1 (BioGRID/HPRD) [PMID 12145209, 29509190]; SMC1A (IntAct/BioGRID) [PMID 21182203, 29509190]; SMC2 (BioGRID) [PMID 29509190]; SMC3 (BioGRID) [PMID 29509190]; SMC4 (BioGRID) [PMID 29509190].
ESR2 interacts with SMCHD1 (BioGRID) [PMID 29509190]; SMN1 (IntAct/BioGRID) [PMID 21182203, 29509190]; SMN2 (IntAct/BioGRID) [PMID 21182203, 29509190]; SMOC1 (BioGRID) [PMID 29509190]; SMPD4 (BioGRID) [PMID 29509190]; SMPDL3B (BioGRID) [PMID 29509190]; SMTN (IntAct/BioGRID) [PMID 21182203, 29509190]; SMU1 (BioGRID) [PMID 29509190]; SNAP23 (BioGRID) [PMID 29509190]; SND1 (IntAct/BioGRID) [PMID 21182203, 29509190]; SNED1 (IntAct) [PMID 25604459]; SNIP1 (BioGRID) [PMID 29509190]; SNRNP27 (BioGRID) [PMID 29509190]; SNRNP48 (BioGRID) [PMID 29509190]; SNRNP70 (BioGRID) [PMID 29509190]; SNRPA (BioGRID) [PMID 29509190]; SNRPA1 (BioGRID) [PMID 29509190]; SNRPB (BioGRID) [PMID 29509190]; SNRPB2 (BioGRID) [PMID 29509190]; SNRPD1 (BioGRID) [PMID 29509190]; SNRPD2 (BioGRID) [PMID 29509190]; SNRPD3 (BioGRID) [PMID 29509190]; SNRPE (BioGRID) [PMID 29509190]; SNRPF (BioGRID) [PMID 29509190]; SNRPGP15 (BioGRID) [PMID 29509190].
ESR2 interacts with SNTB2 (BioGRID) [PMID 29509190]; SNU13 (BioGRID) [PMID 29509190]; SNW1 (BioGRID) [PMID 29509190]; SNX2 (BioGRID) [PMID 29509190]; SNX27 (BioGRID) [PMID 29509190]; SNX8 (BioGRID) [PMID 29509190]; SOD1 (BioGRID) [PMID 29509190]; SON (BioGRID) [PMID 29509190]; SORT1 (BioGRID) [PMID 29509190]; SOST (IntAct/BioGRID) [PMID 22206666]; SOX13 (BioGRID) [PMID 29509190]; SP1 (BIND/BioGRID/HPRD) [PMID 10681512, 18765668]; SP100 (BioGRID) [PMID 29509190]; SP110 (BioGRID) [PMID 29509190]; SP3 (BioGRID) [PMID 29509190]; SPATS2 (BioGRID) [PMID 29509190]; SPATS2L (BioGRID) [PMID 29509190]; SPCS3 (BioGRID) [PMID 29509190]; SPDEF (BioGRID) [PMID 29509190]; SPECC1 (BioGRID) [PMID 29509190]; SPECC1L (BioGRID) [PMID 29509190]; SPG7 (BioGRID) [PMID 29509190]; SPINT1 (BioGRID) [PMID 29509190]; SPIRE1 (BioGRID) [PMID 29509190]; SPO11 (BioGRID) [PMID 29509190].
ESR2 interacts with SPOUT1 (IntAct/BioGRID) [PMID 21182203, 29509190]; SPRR1B (IntAct/BioGRID) [PMID 21182203, 29509190]; SPRR2D (BioGRID) [PMID 29509190]; SPRR2E (BioGRID) [PMID 29509190]; SPTAN1 (BioGRID) [PMID 29509190]; SPTBN2 (IntAct) [PMID 21182203]; SPTY2D1 (BioGRID) [PMID 29509190]; SQOR (IntAct) [PMID 25604459]; SQSTM1 (BioGRID) [PMID 29509190, 36223738]; SRA1 (BioGRID) [PMID 20398657]; SRC (BioGRID/HPRD) [PMID 11013076, 11032808, 12095943, 12630920]; SRCIN1 (BioGRID) [PMID 29509190]; SRD5A3 (BioGRID) [PMID 29509190]; SREBF1 (HPRD) [PMID 12021179]; SRGAP2 (BioGRID) [PMID 29509190]; SRP14 (BioGRID) [PMID 29509190]; SRP54 (BioGRID) [PMID 29509190]; SRP68 (BioGRID) [PMID 29509190]; SRP72 (BioGRID) [PMID 29509190]; SRPK1 (BioGRID) [PMID 29509190]; SRPK2 (BioGRID) [PMID 29509190]; SRPRA (BioGRID) [PMID 29509190]; SRPRB (BioGRID) [PMID 29509190]; SRRM2 (IntAct/BioGRID) [PMID 21182203, 25604459, 29509190]; SRRT (BioGRID) [PMID 29509190].
ESR2 interacts with SRSF2 (IntAct/BioGRID) [PMID 21182203, 25604459, 29509190]; SRSF4 (BioGRID) [PMID 29509190]; SRSF5 (IntAct/BioGRID) [PMID 21182203, 25604459, 29509190]; SRSF7 (BioGRID) [PMID 29509190]; SRSF9 (BioGRID) [PMID 29509190]; SS18L1 (BioGRID) [PMID 29509190]; SSB (BioGRID) [PMID 29509190]; SSR1 (IntAct/BioGRID) [PMID 21182203, 29509190]; SSR3 (BioGRID) [PMID 29509190]; SSR4 (BioGRID) [PMID 29509190]; STAG2 (BioGRID) [PMID 29509190]; STAM (BioGRID) [PMID 29509190]; STAT1 (BioGRID) [PMID 29509190]; STAT2 (BioGRID) [PMID 29509190]; STAT3 (BioGRID) [PMID 29509190]; STAT5A (BioGRID/HPRD) [PMID 11682624]; STAU1 (IntAct/BioGRID) [PMID 21182203]; STAU2 (BioGRID) [PMID 29509190]; STIM1 (BioGRID) [PMID 29509190]; STK26 (BioGRID) [PMID 29509190]; STK31 (IntAct) [PMID 21182203]; STOM (BioGRID) [PMID 29509190]; STOML2 (BioGRID) [PMID 29509190]; STON1 (BioGRID) [PMID 29509190]; STON2 (BioGRID) [PMID 29509190].
ESR2 interacts with STRBP (BioGRID) [PMID 29509190]; STRIP1 (BioGRID) [PMID 29509190]; STRN (BioGRID) [PMID 29509190]; STRN3 (BioGRID) [PMID 29509190]; STRN4 (BioGRID) [PMID 29509190]; STT3A (BioGRID) [PMID 29509190]; STUB1 (BioGRID) [PMID 33987175]; STX10 (BioGRID) [PMID 29509190]; STX16 (BioGRID) [PMID 29509190]; STX6 (BioGRID) [PMID 29509190]; SUB1 (BioGRID) [PMID 29509190]; SUCLA2 (BioGRID) [PMID 29509190]; SUGP1 (BioGRID) [PMID 29509190]; SUGP2 (BioGRID) [PMID 29509190]; SULF2 (BioGRID) [PMID 29509190]; SULT1A3 (BioGRID) [PMID 29509190]; SULT1A4 (BioGRID) [PMID 29509190]; SUMO1 (BioGRID) [PMID 29509190]; SUMO3 (BioGRID) [PMID 29509190]; SUN2 (BioGRID) [PMID 29509190]; SUPT3H (BioGRID) [PMID 29509190]; SUPT4H1 (BioGRID) [PMID 29509190]; SUPT6H (IntAct/BioGRID) [PMID 25604459, 29509190]; SURF1 (BioGRID) [PMID 29509190]; SURF6 (IntAct/BioGRID) [PMID 21182203, 29509190].
ESR2 interacts with SUZ12 (BioGRID) [PMID 29509190]; SYMPK (BioGRID) [PMID 29509190]; SYNE1 (BioGRID) [PMID 29509190]; SYNE2 (BioGRID) [PMID 29509190]; SYNGAP1 (IntAct) [PMID 21182203]; SYNGR2 (BioGRID) [PMID 29509190]; SYNGR3 (BioGRID) [PMID 29509190]; SYNPO2 (BioGRID) [PMID 29509190]; TAB1 (BioGRID) [PMID 29509190]; TAB2 (BioGRID) [PMID 29509190]; TACC1 (BioGRID) [PMID 29509190]; TACC2 (BioGRID) [PMID 29509190]; TACSTD2 (BioGRID) [PMID 29509190]; TADA1 (BioGRID) [PMID 29509190]; TADA2B (BioGRID) [PMID 29509190]; TADA3 (BioGRID) [PMID 29509190]; TAF12 (BioGRID) [PMID 29509190]; TAF15 (IntAct) [PMID 21182203]; TAF1B (BioGRID) [PMID 29509190]; TAF1C (BioGRID) [PMID 29509190]; TAF2 (BioGRID) [PMID 29509190]; TAF4 (BioGRID) [PMID 29509190]; TAF5 (BioGRID) [PMID 29509190]; TAF5L (BioGRID) [PMID 29509190]; TAF6L (BioGRID) [PMID 29509190].
ESR2 interacts with TAF8 (BioGRID) [PMID 29509190]; TAF9 (BioGRID) [PMID 29509190]; TAF9B (BioGRID) [PMID 29509190]; TANK (BioGRID) [PMID 29509190]; TAOK2 (BioGRID) [PMID 29509190]; TAPBP (BioGRID) [PMID 29509190]; TARBP2 (BioGRID) [PMID 29509190]; TARDBP (IntAct) [PMID 25604459]; TARS2 (BioGRID) [PMID 29509190]; TASOR (BioGRID) [PMID 29509190]; TASOR2 (BioGRID) [PMID 29509190]; TBC1D10A (BioGRID) [PMID 29509190]; TBC1D30 (BioGRID) [PMID 29509190]; TBC1D5 (BioGRID) [PMID 29509190]; TBK1 (BioGRID) [PMID 29509190]; TBL1XR1 (BioGRID) [PMID 29509190]; TBL1Y (BioGRID) [PMID 29509190]; TBL3 (BioGRID) [PMID 29509190]; TBRG4 (BioGRID) [PMID 29509190]; TCF20 (BioGRID) [PMID 29509190]; TCF25 (BioGRID) [PMID 29509190]; TCOF1 (IntAct) [PMID 21182203]; TCP1 (IntAct/BioGRID) [PMID 25604459, 29509190]; TDRD3 (BioGRID) [PMID 29509190]; TDRKH (BioGRID) [PMID 29509190].
ESR2 interacts with TECR (BioGRID) [PMID 29509190]; TENT2 (BioGRID) [PMID 29509190]; TENT4B (BioGRID) [PMID 29509190]; TERF2 (BioGRID) [PMID 29509190]; TERF2IP (BioGRID) [PMID 29509190]; TEX10 (IntAct) [PMID 21182203]; TFAP2B (BioGRID) [PMID 29509190]; TFCP2 (IntAct) [PMID 25910212]; TFF1 (IntAct/BioGRID) [PMID 25640309]; TFRC (BioGRID) [PMID 29509190]; TGFBRAP1 (BioGRID) [PMID 29509190]; TGIF1 (BioGRID) [PMID 29509190]; TGM5 (BioGRID) [PMID 29509190]; THAP12 (BioGRID) [PMID 29509190]; THAP4 (BioGRID) [PMID 29509190]; THBS1 (BioGRID) [PMID 29509190]; THEM6 (BioGRID) [PMID 29509190]; THOC1 (BioGRID) [PMID 29509190]; THOC3 (BioGRID) [PMID 29509190]; THOC5 (BioGRID) [PMID 29509190]; THOC6 (IntAct/BioGRID) [PMID 21182203, 29509190]; TIA1 (BioGRID) [PMID 29509190]; TIAL1 (BioGRID) [PMID 29509190]; TICRR (BioGRID) [PMID 29509190]; TIMM23B (BioGRID) [PMID 29509190].
ESR2 interacts with TLK2 (BioGRID) [PMID 29509190]; TLN1 (BioGRID) [PMID 29509190]; TM9SF1 (BioGRID) [PMID 29509190]; TMCC1 (BioGRID) [PMID 29509190]; TMCO1 (BioGRID) [PMID 29509190]; TMED10 (BioGRID) [PMID 29509190]; TMED2 (BioGRID) [PMID 29509190]; TMED3 (BioGRID) [PMID 29509190]; TMED4 (BioGRID) [PMID 29509190]; TMED7 (BioGRID) [PMID 29509190]; TMED9 (BioGRID) [PMID 29509190]; TMEM109 (BioGRID) [PMID 29509190]; TMEM120A (BioGRID) [PMID 29509190]; TMEM126A (BioGRID) [PMID 29509190]; TMEM126B (BioGRID) [PMID 29509190]; TMEM131 (BioGRID) [PMID 29509190]; TMEM161A (BioGRID) [PMID 29509190]; TMEM165 (BioGRID) [PMID 29509190]; TMEM199 (BioGRID) [PMID 29509190]; TMEM201 (BioGRID) [PMID 29509190]; TMEM205 (BioGRID) [PMID 29509190]; TMEM245 (BioGRID) [PMID 29509190]; TMEM256 (BioGRID) [PMID 29509190]; TMEM258 (BioGRID) [PMID 29509190]; TMEM33 (BioGRID) [PMID 29509190].
ESR2 interacts with TMEM41B (BioGRID) [PMID 29509190]; TMEM43 (BioGRID) [PMID 29509190]; TMEM50A (BioGRID) [PMID 29509190]; TMEM50B (BioGRID) [PMID 29509190]; TMEM59 (BioGRID) [PMID 29509190]; TMEM65 (BioGRID) [PMID 29509190]; TMF1 (IntAct/BioGRID) [PMID 25604459, 29509190]; TMOD3 (BioGRID) [PMID 29509190]; TMPO (BioGRID) [PMID 29509190]; TNPO3 (BioGRID) [PMID 29509190]; TNRC18 (BioGRID) [PMID 29509190]; TNRC6A (BioGRID) [PMID 29509190]; TNS3 (BioGRID) [PMID 29509190]; TOE1 (BioGRID) [PMID 29509190]; TOGARAM1 (IntAct) [PMID 21182203, 25604459]; TOLLIP (BioGRID) [PMID 29509190]; TOM1 (BioGRID) [PMID 29509190]; TOM1L2 (BioGRID) [PMID 29509190]; TOMM22 (BioGRID) [PMID 29509190]; TOMM70 (BioGRID) [PMID 29509190]; TOR1AIP1 (BioGRID) [PMID 29509190]; TP53BP1 (BioGRID) [PMID 29509190]; TP53I11 (BioGRID) [PMID 29509190]; TPM1 (IntAct/BioGRID) [PMID 21951318]; TPM3 (IntAct/BioGRID) [PMID 21951318].
ESR2 interacts with TPM4 (IntAct/BioGRID) [PMID 21951318]; TPP1 (BioGRID) [PMID 29509190]; TPRN (BioGRID) [PMID 29509190]; TPX2 (BioGRID) [PMID 29509190]; TRA2A (BioGRID) [PMID 29509190]; TRA2B (BioGRID) [PMID 29509190]; TRAF2 (BioGRID) [PMID 29509190]; TRAF4 (BioGRID) [PMID 29509190]; TRAM1 (BioGRID) [PMID 11014206, 29509190]; TRAP1 (BioGRID) [PMID 29509190]; TRIM23 (BioGRID) [PMID 29509190]; TRIM24 (IntAct/BioGRID/HPRD) [PMID 10598587, 11500849, 21182203, 29509190]; TRIM25 (BioGRID) [PMID 29117863, 29509190]; TRIM26 (BioGRID) [PMID 29509190]; TRIM27 (BioGRID) [PMID 29509190]; TRIM33 (BioGRID) [PMID 29509190]; TRIM37 (BioGRID) [PMID 29509190]; TRIM47 (BioGRID) [PMID 29509190]; TRIM56 (BioGRID) [PMID 29509190]; TRIM59 (HPRD) [PMID 15941852]; TRIO (BioGRID) [PMID 29509190]; TRIOBP (BioGRID) [PMID 29509190]; TRIP4 (BioGRID) [PMID 11500849, 29509190]; TRIP6 (BioGRID) [PMID 29509190]; TRMT10C (BioGRID) [PMID 29509190].
ESR2 interacts with TRMT112 (BioGRID) [PMID 29509190]; TRPM4 (BioGRID) [PMID 29509190]; TSC1 (BioGRID) [PMID 29509190]; TSG101 (BioGRID) [PMID 29509190]; TSPYL1 (BioGRID) [PMID 29509190]; TSPYL5 (BioGRID) [PMID 29509190]; TSR1 (BioGRID) [PMID 29509190]; TTC17 (BioGRID) [PMID 29509190]; TTC21B (IntAct) [PMID 21182203]; TTC3 (BioGRID) [PMID 29509190]; TTF1 (BioGRID) [PMID 29509190]; TTK (BioGRID) [PMID 29509190]; TTN (IntAct) [PMID 25604459]; TUBA3C (IntAct/BioGRID) [PMID 21951318]; TUBA3D (IntAct) [PMID 21951318]; TUBB2A (IntAct/BioGRID) [PMID 21951318]; TUBB3 (IntAct) [PMID 25604459]; TUBB4A (IntAct) [PMID 25604459]; TUBGCP2 (BioGRID) [PMID 29509190]; TWNK (BioGRID) [PMID 29509190]; TXN (BioGRID) [PMID 29509190]; TXNIP (BioGRID) [PMID 29509190]; TXNL4A (BioGRID) [PMID 29509190]; TXNRD1 (IntAct/BioGRID) [PMID 15199063]; TYSND1 (BioGRID) [PMID 29509190].
ESR2 interacts with UBA1 (BioGRID) [PMID 29509190]; UBA5 (BioGRID) [PMID 29509190]; UBE2M (BioGRID) [PMID 29509190]; UBE2V1 (BioGRID) [PMID 29509190]; UBE3A (BioGRID) [PMID 17962381, 25408199, 33456993, 36109631]; UBE4A (BioGRID) [PMID 29509190]; UBL3 (BioGRID) [PMID 29509190]; UBN1 (IntAct/BioGRID) [PMID 21182203, 29509190]; UBN2 (BioGRID) [PMID 29509190]; UBP1 (BioGRID) [PMID 29509190]; UBQLN4 (BioGRID) [PMID 29509190]; UBR3 (IntAct) [PMID 21182203]; UBR4 (BioGRID) [PMID 29509190]; UBXN7 (BioGRID) [PMID 29509190]; UFL1 (BioGRID) [PMID 29509190]; UGDH (BioGRID) [PMID 29509190]; UGGT1 (BioGRID) [PMID 29509190]; UIMC1 (BioGRID) [PMID 29509190]; ULK1 (BioGRID) [PMID 36223738]; UNC93B1 (BioGRID) [PMID 29509190]; UQCC3 (BioGRID) [PMID 29509190]; UQCC5 (BioGRID) [PMID 29509190]; UQCRC1 (BioGRID) [PMID 29509190]; UQCRC2 (BioGRID) [PMID 29509190]; UQCRFS1P1 (BioGRID) [PMID 29509190].
ESR2 interacts with URB1 (BioGRID) [PMID 29509190]; URB2 (BioGRID) [PMID 29509190]; USF1 (BioGRID) [PMID 29509190]; USF2 (BioGRID) [PMID 29509190]; USH2A (IntAct) [PMID 25604459]; USO1 (BioGRID) [PMID 29509190]; USP3 (BioGRID) [PMID 29509190]; USP30 (BioGRID) [PMID 29509190]; USP32 (BioGRID) [PMID 29509190]; USP36 (BioGRID) [PMID 29509190]; USP39 (BioGRID) [PMID 29509190]; USP7 (BioGRID) [PMID 29509190]; USP9X (BioGRID) [PMID 29509190]; UTP14A (BioGRID) [PMID 29509190]; UTP15 (BioGRID) [PMID 29509190]; UTP18 (BioGRID) [PMID 29509190]; UTP20 (BioGRID) [PMID 29509190]; UTP23 (BioGRID) [PMID 29509190]; UTP3 (BioGRID) [PMID 29509190]; UTP4 (BioGRID) [PMID 29509190]; UTRN (BioGRID) [PMID 29509190]; VAC14 (BioGRID) [PMID 29509190]; VANGL1 (BioGRID) [PMID 29509190]; VAPA (BioGRID) [PMID 29509190]; VAPB (BioGRID) [PMID 29509190].
ESR2 interacts with VASP (BioGRID) [PMID 29509190]; VCL (BioGRID) [PMID 29509190]; VCP (BioGRID) [PMID 29509190]; VDAC1 (BioGRID) [PMID 29509190]; VDAC2 (BioGRID) [PMID 29509190]; VDAC3 (BioGRID) [PMID 29509190]; VEZF1 (BioGRID) [PMID 29509190]; VGF (BioGRID) [PMID 29509190]; VIM (IntAct/BioGRID) [PMID 21182203, 21951318]; VIRMA (BioGRID) [PMID 29509190]; VKORC1 (BioGRID) [PMID 29509190]; VKORC1L1 (BioGRID) [PMID 29509190]; VMAC (IntAct) [PMID 21182203]; VMP1 (BioGRID) [PMID 29509190]; VPS11 (BioGRID) [PMID 29509190]; VPS13B (BioGRID) [PMID 29509190]; VPS13C (IntAct) [PMID 25604459]; VPS18 (BioGRID) [PMID 29509190]; VPS41 (IntAct) [PMID 21182203]; VPS45 (BioGRID) [PMID 29509190]; VPS52 (BioGRID) [PMID 29509190]; VPS72 (BioGRID) [PMID 29509190]; VRK2 (BioGRID) [PMID 29509190]; VSIG8 (BioGRID) [PMID 29509190]; VTI1B (BioGRID) [PMID 29509190].
ESR2 interacts with VTN (BioGRID) [PMID 29509190]; VWA8 (BioGRID) [PMID 29509190]; WAPL (BioGRID) [PMID 29509190]; WASF2 (BioGRID) [PMID 29509190]; WASHC5 (BioGRID) [PMID 29509190]; WBP11 (BioGRID) [PMID 29509190]; WDHD1 (BioGRID) [PMID 29509190]; WDR11 (BioGRID) [PMID 29509190]; WDR12 (BioGRID) [PMID 29509190]; WDR18 (IntAct/BioGRID) [PMID 21182203, 29509190]; WDR26 (BioGRID) [PMID 29509190]; WDR3 (BioGRID) [PMID 29509190]; WDR33 (BioGRID) [PMID 29509190]; WDR36 (BioGRID) [PMID 29509190]; WDR43 (BioGRID) [PMID 29509190]; WDR5 (BioGRID) [PMID 29509190]; WDR55 (BioGRID) [PMID 29509190]; WDR62 (IntAct) [PMID 21182203]; WDR75 (BioGRID) [PMID 29509190]; WDR77 (BioGRID) [PMID 29509190]; WDR82 (BioGRID) [PMID 29509190]; WDR89 (BioGRID) [PMID 29509190]; WFS1 (BioGRID) [PMID 29509190]; WIPI1 (HPRD) [PMID 15602573]; WIZ (BioGRID) [PMID 29509190].
ESR2 interacts with WNK1 (BioGRID) [PMID 29509190]; WNK4 (IntAct) [PMID 21182203]; WRAP53 (BioGRID) [PMID 29509190]; WRNIP1 (BioGRID) [PMID 29509190]; WTAP (BioGRID) [PMID 29509190]; WWC3 (BioGRID) [PMID 29509190]; WWP1 (BioGRID) [PMID 21487105]; XAB2 (BioGRID) [PMID 29509190]; XPC (BioGRID) [PMID 29509190]; XPO1 (BioGRID) [PMID 29509190]; XPO5 (BioGRID) [PMID 29509190]; XPO7 (BioGRID) [PMID 29509190]; XRCC5 (BioGRID) [PMID 29509190]; XRN1 (BioGRID) [PMID 29509190]; YAP1 (BioGRID) [PMID 29509190]; YBX2 (BioGRID) [PMID 29509190]; YBX3 (BioGRID) [PMID 29509190]; YEATS2 (BioGRID) [PMID 29509190]; YEATS4 (BioGRID) [PMID 29509190]; YES1 (BioGRID) [PMID 29509190]; YIPF5 (BioGRID) [PMID 29509190]; YME1L1 (BioGRID) [PMID 29509190]; YPEL5 (BioGRID) [PMID 29509190]; YTHDC1 (BioGRID) [PMID 29509190]; YTHDC2 (BioGRID) [PMID 29509190].
ESR2 interacts with YTHDF1 (BioGRID) [PMID 29509190]; YWHAB (BioGRID) [PMID 29509190]; YWHAE (BioGRID) [PMID 29509190]; YWHAG (BioGRID) [PMID 29509190]; YWHAH (HPRD) [PMID 11266503]; YWHAQ (BioGRID) [PMID 11266503, 29509190]; YWHAZ (BioGRID) [PMID 29509190]; ZBTB10 (BioGRID) [PMID 29509190]; ZBTB11 (BioGRID) [PMID 29509190]; ZBTB17 (DIP/HPRD) [PMID 11117529]; ZBTB7A (BioGRID) [PMID 29509190]; ZBTB7B (BioGRID) [PMID 29509190]; ZC3H11A (BioGRID) [PMID 29509190]; ZC3H12A (BioGRID) [PMID 29509190]; ZC3H13 (BioGRID) [PMID 29509190]; ZC3H14 (BioGRID) [PMID 29509190]; ZC3H15 (BioGRID) [PMID 29509190]; ZC3H18 (IntAct/BioGRID) [PMID 21182203, 29509190]; ZC3H3 (BioGRID) [PMID 29509190]; ZC3H7A (BioGRID) [PMID 29509190]; ZC3HAV1 (IntAct/BioGRID) [PMID 21182203]; ZCCHC10 (BioGRID) [PMID 29509190]; ZCCHC17 (BioGRID) [PMID 29509190]; ZCCHC3 (BioGRID) [PMID 29509190]; ZCCHC8 (BioGRID) [PMID 29509190].
ESR2 interacts with ZCCHC9 (BioGRID) [PMID 29509190]; ZFC3H1 (BioGRID) [PMID 29509190]; ZFHX3 (BioGRID) [PMID 29509190]; ZFP36L2 (BioGRID) [PMID 29509190]; ZFP62 (BioGRID) [PMID 29509190]; ZFP64 (BioGRID) [PMID 29509190]; ZFP91 (IntAct) [PMID 21182203]; ZFPL1 (BioGRID) [PMID 29509190]; ZFR (IntAct) [PMID 21182203]; ZGPAT (BioGRID) [PMID 29509190]; ZHX2 (BioGRID) [PMID 29509190]; ZHX3 (BioGRID) [PMID 29509190]; ZMYM1 (BioGRID) [PMID 29509190]; ZMYM2 (BioGRID) [PMID 29509190]; ZMYM3 (BioGRID) [PMID 29509190]; ZMYM4 (BioGRID) [PMID 29509190]; ZMYND8 (BioGRID) [PMID 29509190]; ZNF106 (BioGRID) [PMID 29509190]; ZNF146 (BioGRID) [PMID 29509190]; ZNF148 (BioGRID) [PMID 29509190]; ZNF16 (BioGRID) [PMID 29509190]; ZNF185 (BioGRID) [PMID 29509190]; ZNF217 (BioGRID) [PMID 29509190]; ZNF22 (BioGRID) [PMID 29509190]; ZNF24 (BioGRID) [PMID 29509190].
ESR2 interacts with ZNF276 (BioGRID) [PMID 29509190]; ZNF28 (BioGRID) [PMID 29509190]; ZNF281 (BioGRID) [PMID 29509190]; ZNF292 (BioGRID) [PMID 29509190]; ZNF316 (BioGRID) [PMID 29509190]; ZNF318 (BioGRID) [PMID 29509190]; ZNF326 (BioGRID) [PMID 29509190]; ZNF48 (BioGRID) [PMID 29509190]; ZNF512 (BioGRID) [PMID 29509190]; ZNF512B (IntAct) [PMID 21182203]; ZNF574 (BioGRID) [PMID 29509190]; ZNF592 (BioGRID) [PMID 29509190]; ZNF609 (BioGRID) [PMID 29509190]; ZNF618 (BioGRID) [PMID 29509190]; ZNF638 (IntAct) [PMID 21182203]; ZNF652 (BioGRID) [PMID 29509190]; ZNF668 (BioGRID) [PMID 29509190]; ZNF740 (BioGRID) [PMID 29509190]; ZNF746 (BioGRID) [PMID 29509190]; ZNF768 (BioGRID) [PMID 29509190]; ZNF777 (BioGRID) [PMID 29509190]; ZNF787 (BioGRID) [PMID 29509190]; ZNF800 (BioGRID) [PMID 29509190]; ZNF845 (BioGRID) [PMID 29509190]; ZNHIT3 (BioGRID) [PMID 11500849].
ESR2 interacts with ZNRF1 (BioGRID) [PMID 29509190]; ZSWIM9 (IntAct) [PMID 21182203]; ZYX (BioGRID) [PMID 29509190].
ESR2 is in a complex with AR (CORUM) [PMID 26015225]; CCNC (CORUM) [PMID 11867769]; CDK8 (CORUM) [PMID 11867769]; EP300 (CORUM) [PMID 11867769]; MED1 (CORUM) [PMID 11867769]; MED10 (CORUM) [PMID 11867769]; MED12 (CORUM) [PMID 11867769]; MED13 (CORUM) [PMID 11867769]; MED14 (CORUM) [PMID 11867769]; MED16 (CORUM) [PMID 11867769]; MED17 (CORUM) [PMID 11867769]; MED20 (CORUM) [PMID 11867769]; MED21 (CORUM) [PMID 11867769]; MED23 (CORUM) [PMID 11867769]; MED24 (CORUM) [PMID 11867769]; MED6 (CORUM) [PMID 11867769]; MED7 (CORUM) [PMID 11867769]; NCOA1 (CORUM) [PMID 11867769].